Gene list: CEP192
Species: Homo sapiens
Database: Harmonizome dataset Pathway Commons Protein-Protein Interactions
Description: centrosomal protein 192kDa.  (NCBI Entrez Gene Database, 55125)
Link: http://www.ncbi.nlm.nih.gov/gene/55125
Set type: interacting protein
Association: protein-protein associations from low-throughput or high-throughput protein-protein interaction data
Measurement: association by data aggregation

Genes (172):
ABRAXAS2, ACACB, AJUBA, ALMS1, AMER1, AMOT, AMOTL1, AMOTL2, ANAPC1, ANAPC5, ANKRD28, ANKRD44, APC, ARHGEF2, AURKA, BAG2, BAG5, BNIP3L, CALU, CAMK2D, CCDC77, CCDC85C, CCDC88C, CCP110, CCSER2,
CDK11A, CDK11B, CEP152, CEP170B, CEP295, CEP72, CEP85, CEP89, CGN, CNTROB, CPAP, CPVL, CSPP1, CTNNB1, CYLD, DNAJB1, ECPAS, EGLN2, EIF4EBP1, EIF4ENIF1, ENTR1, EPS8, ERC1, FAM193A, FBF1,
FGFR1OP2, FOLR1, FRYL, FUBP3, GFOD1, GIGYF1, GRIP1, HDAC6, HECTD1, JCAD, KIAA1549, KIAA1671, KIRREL1, KRI1, LATS1, LATS2, LIMD1, LIN7C, LZTS2, MAGED1, MAGI1, MIA3, MIPOL1, MISP, MOB1A,
MOB4, MPDZ, MPHOSPH9, MTMR3, MYO6, NCKAP5L, NEDD1, NEK4, NFATC4, NHSL3, NIN, NINL, NME7, NOTCH1, NOTCH2, NRF1, NUP160, OFD1, OGA, PAK4, PALS1, PARD3, PATJ, PCM1, PDZD11,
PHLDB2, PJA2, PKP4, PLEKHA1, PLEKHA5, PLEKHA7, PLEKHG1, PPFIA1, PPFIBP1, PPP1CA, PPP1R13B, PPP1R9A, PPP1R9B, PPP6C, PPP6R1, PPP6R2, PTPN13, PTPN14, RABEP1, RABGEF1, RAD21, RADIL, RALGAPA1, RALGAPB, RASAL2,
RASSF8, RBM12B, RBM15, RCN2, SACK1B, SDCCAG8, SEC16A, SHBG, SHKBP1, SIKE1, SIPA1L1, SIPA1L2, SIPA1L3, SKP2, SLMAP, SMC1A, SMC3, SNX18, SORBS1, SPATA2, SPATA2L, SPICE1, SSX2IP, STK4, STRIP1,
STRN, STRN3, STRN4, STXBP4, TAB1, TANC2, TBK1, TBKBP1, TCHP, TJP1, TJP2, TNRC6B, TP53BP2, TRIM27, TRIM37, TRIM41, UBC, UBE2E3, UBR5, USP10, USP54, ZBTB10
